Organism: Homo sapiens
Source: Harmonizome dataset CTD Gene-Chemical Interactions
Set type: chemical
Association: gene-chemical associations by manual literature curation
Measurement: association by literature curation

Genes (10):
- AIFM1 (apoptosis inducing factor mitochondria associated 1)
- BID (BH3 interacting domain death agonist)
- CASP3 (caspase 3)
- CASP8 (caspase 8)
- CASP9 (caspase 9)
- CYCS (cytochrome c, somatic)
- DIABLO (diablo IAP-binding mitochondrial protein)
- HTRA2 (HtrA serine peptidase 2)
- PARP1 (poly(ADP-ribose) polymerase 1)
- TNFSF10 (TNF superfamily member 10)

Gene set: 5,6-dichlorobenzimidazole
Link: http://ctdbase.org/detail.go?type=chem&acc=C110962
